MP_ABNORMAL_PLACENTA_VASCULATURE
Mus musculus, MSigDB 2026.2.Mm, Mammalian Phenotype Ontology

any structural anomaly of the vessels of the placenta

Exact source: MP:0003231

Members (191):
Adamts1, Myh9, Bbs1, Akt1, Stim1, Ss18, Palb2, Ern1, Ccdc186, Map2k1, Kifbp, Traf2, Ncoa2, Ggnbp2, Notch1, Fbxw8, Vegfa, Ovol2, Champ1, Tlk2, Gab1, Pak4, Ctbp2, Fuz, Cert1,
Col27a1, Slc8a1, Hoxa13, Tmem216, Cxadr, Mapk1, Wnk1, Pkdcc, Sdc4, Eef1d, Usp22, Fn1, Ssr2, Gjb2, Itgb1, Synb, Tmem38b, Ubp1, Rictor, Itgb8, Parva, Pnpla6, Ccdc8, Il10, Tcf21,
Atp11a, Exoc3l4, Arhgap28, Chtop, Ebf2, Cdh1, Stox1, Rgcc, Etv2, Tph2, Pdgfb, Apela, Ccbe1, Gnptab, Colgalt1, Wasf2, Rpl38, Fryl, Birc6, Dlk1, Med1, Ubr4, Lama5, Znhit6, Comt,
Fzd5, Paxip1, Pdgfra, Ccdc25, Raf1, Arnt, Slc12a5, Chuk, Fgfr1op2, Nek9, Tgfbr3, Dnmt3b, Mllt10, Pax6, Slk, Hacd1, Socs3, Ddx39a, Stk11, Rspo3, Esx1, Syde1, Rbpj, Elavl1, Mapk14,
Pdgfrb, Aff4, Asb4, Braf, Erg, Fgfr2, Exoc3l2, Faf2, Snx13, Tal1, Klb, Med24, Bicc1, Dll4, Fgd5, Hus1, Fah, Rb1cc1, Rpgrip1l, Esrp1, Prl7b1, Fzr1, Notch2, Dhcr7, Pparg,
Ada, Vhl, Arap3, Numb, Ube2l3, Sav1, Inf2, Atf2, Cited1, Slit2, Cacna1s, Setd5, Pkd2, Vps4b, Setd2, Mab21l2, Kirrel1, Fbxl12, Ncor2, Rgl1, H13, Psph, Ssr3, Hmox1, Itgav,
Mapk7, Hs6st1, Cfap53, Spint1, Fhod3, Map3k3, Ryk, Rtel1, Pkd1, Drgx, Dlc1, Nmnat2, Tmcc2, Six1, Hgf, Zwilch, Ssr1, Ddx3x, Dlx3, Gcm1, Fosl1, Hsp90ab1, Mycbp2, Wnt2, Ncoa6,
Zfp36l1, Cdh5, Stag1, Senp1, Tjp1, Commd1, Ccn1, Cir1, Adamts6, Llgl2, Dph3, Ror2, Baiap2, Maf, Zfp503, Ascl2
